microRNA set: GO0032049 cardiolipin biosynthetic process
Species: Homo sapiens
Database: miEAA, miRWalk GO mature

microRNAs (11):
hsa-miR-7-5p, hsa-let-7c-5p, hsa-miR-374b-5p, hsa-miR-1-3p, hsa-miR-744-5p, hsa-miR-375-3p, hsa-miR-26b-5p, hsa-miR-30d-5p, hsa-miR-652-3p, hsa-miR-186-5p, hsa-miR-335-5p
